Organism: Drosophila melanogaster
Source: FlyBase phenotype annotations (phenotypic class, or the anatomical structure affected)

Genes whose perturbation gives this phenotype (4):
- dac (dachshund): dac<3> PMID:7821215; dac<1> PMID:7821215
- Mhc (Myosin heavy chain): Mhc<S1> PMID:15051736
- Ubx (Ultrabithorax): Ubx<Ia.hs> PMID:12679108
- uex (unextended): uex<1>

Further genes annotated to more specific terms (4):
- ctp (cut up)
- Dll (Distal-less)
- dsh (dishevelled)
- DCTN1-p150 (Dynactin 1, p150 subunit)

Phenotype: mesothoracic femur
Segment of the mesothoracic leg. Proximally, it articulates with the trochanter and distally with the tibia. In the posterior compartment many of the bristles are missing, including the very large bristles (zone of no bristles, ZNB).
Identifier: FBbt:00004689
Synonyms: T2 femur
Parent terms: is a femur; part of mesothoracic leg
Child terms with annotated genes: mesothoracic femoral bract (2); mesothoracic femoral chordotonal organ (2)
